Organism: Homo sapiens
Source: TFLink, small- and large-scale evidence (part 1 of 2)

Targets (7100):
AAAS, AAGAB, AAK1, AAMDC, AARSD1, AASDH, AASDHPPT, AATF, ABAT, ABCA10, ABCA2, ABCA3, ABCA7, ABCB10, ABCB8, ABCB9, ABCC10, ABCC4, ABCC5, ABCC8, ABCD3, ABCD4, ABCE1, ABCF2, ABCF3,
ABCG1, ABHD12, ABHD14A, ABHD16A, ABHD17A, ABHD17B, ABHD17C, ABI1, ABI3BP, ABITRAM, ABL1, ABLIM1, ABLIM3, ABR, ABRACL, ABRAXAS2, ABT1, ABTB3, ACAA1, ACAA2, ACACA, ACACB, ACAD10, ACAD9, ACADM,
ACADVL, ACAP1, ACAP2, ACAP3, ACAT1, ACAT2, ACBD3, ACBD4, ACBD5, ACBD7, ACCS, ACD, ACE, ACHE, ACIN1, ACKR1, ACKR2, ACOT1, ACOT2, ACOT9, ACP1, ACP6, ACP7, ACSBG2, ACSF3,
ACSS2, ACSS3, ACTL6A, ACTN1, ACTN2, ACTN3, ACTR1A, ACTR2, ACTR3C, ACTR5, ACTR6, ACTR8, ACVR1, ACVR1B, ACVR1C, ACVR2A, ACVR2B, ACVRL1, ADA, ADAM10, ADAM17, ADAM19, ADAM22, ADAMTS1, ADAMTS13,
ADAMTS2, ADAMTS3, ADAMTS5, ADAMTS6, ADAMTS7, ADAMTS9, ADAMTSL1, ADAMTSL5, ADAP1, ADAP2, ADAR, ADAT2, ADAT3, ADCK2, ADCY3, ADCY4, ADCY5, ADCY6, ADCY7, ADCY9, ADCYAP1, ADD1, ADD2, ADD3, ADGRA2,
ADGRA3, ADGRB3, ADGRE2, ADGRE5, ADGRF3, ADGRF5, ADGRG1, ADGRG2, ADGRG6, ADGRL2, ADGRL3, ADGRV1, ADIPOR1, ADISSP, ADNP, ADORA1, ADORA2A, ADPGK, ADRA1D, ADRA2C, ADRB1, ADSL, AEBP2, AFF1, AFG1L,
AFG3L2, AGA, AGAP1, AGAP2, AGAP3, AGBL5, AGGF1, AGO3, AGPAT1, AGPAT4, AGPS, AGRN, AGTR1, AHCY, AHCYL1, AHCYL2, AHDC1, AHI1, AHNAK, AHRR, AHSA1, AHSA2P, AIF1, AIF1L, AIG1,
AIMP2, AIRIM, AJUBA, AK1, AK2, AK4, AK7, AK9, AKAP1, AKAP10, AKAP12, AKAP19, AKAP6, AKAP8, AKAP9, AKIRIN1, AKIRIN2, AKNA, AKR1A1, AKT1, AKT1S1, AKT2, ALAD, ALDH16A1, ALDH18A1,
ALDH1A2, ALDH2, ALDH3A2, ALDH4A1, ALDOA, ALG1, ALG10, ALG12, ALG13, ALG14, ALG1L1P, ALG2, ALG3, ALG5, ALG6, ALKBH2, ALKBH3, ALKBH5, ALKBH6, ALKBH7, ALOX12B, ALOXE3, ALPK2, ALPL, ALYREF,
AMD1, AMFR, AMMECR1, AMMECR1L, AMN, AMOTL1, AMOTL2, AMPD2, AMPD3, AMPH, ANAPC1, ANAPC11, ANAPC13, ANAPC16, ANAPC2, ANG, ANGPT4, ANGPTL1, ANGPTL2, ANGPTL6, ANK2, ANK3, ANKFY1, ANKHD1, ANKHD1-EIF4EBP3,
ANKMY2, ANKRA2, ANKRD1, ANKRD11, ANKRD12, ANKRD13A, ANKRD17, ANKRD24, ANKRD26, ANKRD27, ANKRD28, ANKRD29, ANKRD33, ANKRD33B, ANKRD34A, ANKRD36, ANKRD36B, ANKRD40, ANKRD40CL, ANKRD50, ANKRD52, ANKRD54, ANKRD66, ANKRD7, ANKRD9,
ANKS1B, ANKZF1, ANO1, ANO10, ANO5, ANO6, ANO7, ANO8, ANP32B, ANP32E, ANTKMT, ANTXR2, ANXA11, ANXA2, ANXA4, AOAH, AOPEP, AP1B1, AP1G1, AP1G2, AP1M2, AP2M1, AP3B2, AP3M1, AP3S1,
AP4B1, AP4M1, AP4S1, AP5S1, APAF1, APBA3, APC, APC2, APCDD1L, APEH, APEX1, APEX2, APH1A, APH1B, API5, APLN, APLP1, APOBEC3A, APOBEC3B, APOBEC3C, APOBEC3D, APOBEC3F, APOBEC3G, APOBEC3H, APOBR,
APOD, APOL4, APOLD1, APOM, APOO, APP, APPL1, APRT, APTX, AQP1, AQP10, AQP11, AQP3, AQP7, ARAF, ARAP1, ARAP3, ARB2A, ARC, ARCN1, AREL1, ARF1, ARF3, ARF5, ARFGEF2,
ARG2, ARGLU1, ARHGAP10, ARHGAP12, ARHGAP21, ARHGAP24, ARHGAP25, ARHGAP26, ARHGAP27, ARHGAP28, ARHGAP32, ARHGAP33, ARHGAP4, ARHGAP45, ARHGEF1, ARHGEF10, ARHGEF11, ARHGEF19, ARHGEF25, ARHGEF26, ARHGEF3, ARHGEF37, ARHGEF40, ARHGEF5, ARHGEF6,
ARHGEF7, ARHGEF9, ARID1A, ARID1B, ARID2, ARID3A, ARID4A, ARID4B, ARID5B, ARIH1, ARIH2, ARIH2OS, ARL13B, ARL14EPL, ARL15, ARL2, ARL2-SNX15, ARL2BP, ARL4D, ARL5B, ARL5C, ARL6, ARL6IP1, ARL6IP4, ARL6IP6,
ARL8A, ARMC1, ARMC3, ARMC5, ARMC7, ARMC8, ARMCX4, ARMH3, ARMH4, ARPC1A, ARPC2, ARPC4, ARPC4-TTLL3, ARPC5, ARPC5L, ARPP19, ARRB1, ARRB2, ARRDC1, ARRDC3, ARRDC4, ARSJ, ART1, ARTN, ARV1,
ARVCF, ASAH1, ASAP3, ASB3, ASB7, ASCC1, ASCC3, ASF1B, ASGR1, ASH1L, ASH2L, ASIC1, ASMTL, ASPHD1, ASPHD2, ASPM, ASPSCR1, ASS1, ASTN2, ASXL1, ASXL3, ATAD2, ATAD3A, ATAD3B, ATAD5,
ATF1, ATF3, ATF7, ATF7-NPFF, ATF7IP, ATG10, ATG101, ATG12, ATG13, ATG16L2, ATG2B, ATG4A, ATG4B, ATG4C, ATG5, ATG7, ATG9A, ATL1, ATL2, ATM, ATN1, ATOSA, ATP11B, ATP11C, ATP13A2,
ATP13A4, ATP1A2, ATP1B1, ATP23, ATP2A1, ATP2A3, ATP2B1, ATP2B2, ATP2B4, ATP4A, ATP5F1A, ATP5F1B, ATP5F1D, ATP5F1E, ATP5MC1, ATP5MC2, ATP5MC3, ATP5ME, ATP5MF, ATP5MF-PTCD1, ATP5MG, ATP5MJ, ATP5PD, ATP6AP1, ATP6AP1L,
ATP6V0A1, ATP6V0A2, ATP6V0C, ATP6V0D1, ATP6V0E2, ATP6V1B2, ATP6V1C1, ATP6V1F, ATP6V1G2, ATP6V1G2-DDX39B, ATP6V1H, ATP8A1, ATP8A2, ATP8B1, ATP8B2, ATP8B4, ATP9B, ATPAF1, ATPAF2, ATPSCKMT, ATRNL1, ATRX, ATXN1, ATXN1L, ATXN2,
ATXN2L, ATXN7L2, AUH, AUNIP, AUP1, AURKA, AURKAIP1, AURKB, AUTS2, AVL9, AVPI1, AVPR2, AXDND1, AXIN2, AXL, AZI2, B3GALT2, B3GNT2, B3GNT3, B4GALNT3, B4GALT2, B4GALT3, B4GALT4, B4GALT5, B4GALT6,
B4GALT7, B9D1, BACE1, BACH2, BAD, BAG1, BAG2, BAG3, BAG6, BAHCC1, BAHD1, BAIAP2, BAIAP2L1, BAIAP3, BAMBI, BANF1, BAP1, BAP18, BAX, BAZ1B, BAZ2A, BAZ2B, BBC3, BBIP1, BBLN,
BBOF1, BBS2, BBS4, BBX, BCAN, BCAR1, BCAR3, BCAS3, BCAS4, BCAT1, BCCIP, BCKDK, BCL10, BCL11A, BCL11B, BCL2L1, BCL2L12, BCL3, BCL6, BCL7A, BCL7B, BCL9, BCL9L, BCLAF1, BCOR,
BCORL1, BDH2, BDNF, BECN1, BEGAIN, BEND6, BEND7, BET1, BEX1, BEX2, BEX3, BEX4, BFSP1, BHLHA15, BHLHE40, BHLHE41, BICC1, BICRA, BICRAL, BIK, BIN3, BIRC2, BIRC3, BIRC5, BIRC6,
BIVM, BKGD, BLNK, BLOC1S1, BLOC1S2, BLOC1S3, BLTP2, BLTP3A, BLTP3B, BLVRA, BLZF1, BMERB1, BMF, BMP1, BMP2K, BMP4, BMP7, BMPR1A, BMS1, BNIP1, BOC, BOLA1, BOLA3, BORA, BORCS5,
BORCS7, BORCS7-ASMT, BORCS8, BPHL, BPIFC, BPNT2, BPTF, BRAF, BRAP, BRAT1, BRCA1, BRCC3, BRD2, BRD3, BRD4, BRD8, BRD9, BRDT, BRINP2, BRMS1L, BROX, BRPF1, BRSK1, BRWD1, BSCL2,
BSDC1, BSG, BST2, BTBD19, BTBD7, BTBD8, BTC, BTK, BTN2A2, BTNL8, BTRC, BUB1, BUB1B, BUD13, BZW1, BZW2, C10orf105, C10orf143, C10orf71, C11orf24, C11orf68, C11orf71, C11orf96, C12orf43, C12orf57,
C12orf60, C12orf76, C14orf119, C14orf93, C16orf86, C17orf100, C17orf58, C17orf75, C18orf54, C19orf44, C19orf47, C1GALT1C1, C1orf105, C1orf116, C1orf141, C1orf159, C1orf174, C1orf198, C1orf216, C1orf53, C1orf54, C1QL4, C1QTNF6, C1QTNF8, C1R,
C2, C21orf58, C21orf91, C22orf39, C2CD2L, C2CD3, C2CD4A, C2CD4C, C2orf15, C2orf42, C2orf81, C2orf92, C3, C3orf52, C3orf86P, C4orf33, C4orf36, C4orf51, C5AR1, C5orf22, C5orf34, C5orf47, C6orf141, C6orf52, C6orf62,
C6orf89, C8G, C8orf44, C8orf82, C9, C9orf43, C9orf78, C9orf85, CA11, CA12, CA2, CA7, CAB39, CABIN1, CABLES1, CABLES2, CABP1, CABP4, CACNA1A, CACNA1E, CACNA1F, CACNA1G, CACNA1H, CACNA2D1, CACNB1,
CACNB3, CACNG8, CACUL1, CACYBP, CADM1, CADM3, CALB1, CALCOCO1, CALCR, CALD1, CALHM4, CALM1, CALM2, CALM3, CALR, CALR3, CALU, CAMK2N1, CAMKMT, CAMKV, CAMLG, CAMSAP3, CAMTA1, CANT1, CANX,
CAPN1, CAPN14, CAPN15, CAPN6, CAPNS1, CAPRIN1, CAPRIN2, CARD10, CARHSP1, CARM1, CARMIL2, CARNMT1, CARS2, CASC3, CASK, CASKIN2, CASP2, CASP7, CASP8, CASP9, CASQ1, CAST, CASZ1, CAT, CATIP,
CATSPER1, CATSPERB, CATSPERE, CATSPERG, CAV1, CAV2, CBFA2T2, CBFA2T3, CBFB, CBL, CBLB, CBLL1, CBLN1, CBLN2, CBLN3, CBR1, CBR4, CBX2, CBX3, CBX4, CBX5, CBX6, CBY1, CC2D2B, CCBE1,
CCDC106, CCDC116, CCDC12, CCDC120, CCDC125, CCDC127, CCDC138, CCDC14, CCDC142, CCDC146, CCDC148, CCDC150, CCDC152, CCDC159, CCDC163, CCDC167, CCDC171, CCDC18, CCDC183, CCDC184, CCDC186, CCDC191, CCDC192, CCDC22, CCDC24,
CCDC28A, CCDC28A-AS1, CCDC28B, CCDC3, CCDC30, CCDC32, CCDC40, CCDC47, CCDC50, CCDC57, CCDC61, CCDC62, CCDC66, CCDC77, CCDC82, CCDC85B, CCDC85C, CCDC86, CCDC87, CCDC88A, CCDC88B, CCDC88C, CCDC9, CCDC97, CCHCR1,
CCKBR, CCL2, CCL21, CCL27, CCL4, CCM2, CCM2L, CCN1, CCN2, CCN3, CCNA1, CCNA2, CCNB3, CCNC, CCND2, CCND3, CCNE1, CCNF, CCNG1, CCNG2, CCNH, CCNI, CCNL1, CCNT1, CCNYL1,
CCPG1, CCR7, CCS, CCSAP, CCSER1, CCT2, CCT5, CCT7, CCT8, CCZ1, CCZ1B, CD109, CD151, CD164, CD22, CD24, CD274, CD2BP2, CD36, CD55, CD70, CD81, CD9, CDADC1, CDC14A,
CDC20, CDC20B, CDC23, CDC25B, CDC27, CDC34, CDC37, CDC40, CDC42, CDC42BPA, CDC42BPG, CDC42EP1, CDC42EP4, CDC42EP5, CDC42SE1, CDC45, CDC50A, CDC5L, CDC6, CDC7, CDC73, CDCA2, CDCA3, CDCA7, CDCA7L,
CDCP2, CDH22, CDH24, CDH4, CDH5, CDHR2, CDHR4, CDIP1, CDIPT, CDK12, CDK14, CDK15, CDK16, CDK17, CDK18, CDK2AP1, CDK2AP2, CDK4, CDK5RAP3, CDK6, CDK7, CDK8, CDK9, CDKL3, CDKL5,
CDKN1B, CDKN1C, CDKN2A, CDKN2C, CDKN3, CDO1, CDON, CDR2, CDT1, CDV3, CDX2, CDYL2, CEACAM1, CEACAM19, CEACAM21, CEACAM6, CEACAM7, CEBPG, CECR2, CEL, CELA2B, CELF1, CELF3, CELF4, CELF6,
CELSR3, CENATAC, CENPC, CENPE, CENPF, CENPI, CENPL, CENPN, CENPP, CENPQ, CENPT, CENPU, CEP112, CEP128, CEP135, CEP15, CEP152, CEP162, CEP170, CEP19, CEP192, CEP250, CEP350, CEP55, CEP57,
CEP57L1, CEP63, CEP72, CEP85L, CEP95, CEP97, CERCAM, CERS2, CERS4, CFAP144, CFAP20, CFAP206, CFAP221, CFAP251, CFAP263, CFAP298, CFAP298-TCP10L, CFAP418, CFAP52, CFAP53, CFAP54, CFAP58, CFAP68, CFAP69, CFAP74,
CFAP77, CFAP90, CFAP95, CFAP96, CFAP99, CFB, CFHR3, CFL1, CFL2, CFLAR, CGB3, CGN, CGNL1, CGREF1, CHAF1A, CHAF1B, CHCHD1, CHCHD2, CHCHD5, CHCT1, CHD2, CHD6, CHD8, CHD9, CHDH,
CHEK2, CHFR, CHID1, CHIT1, CHKA, CHKB, CHKB-CPT1B, CHL1, CHML, CHMP1B, CHMP2A, CHMP3, CHMP4A, CHMP4B, CHN1, CHN2, CHP1, CHPF, CHPF2, CHPT1, CHRAC1, CHRNA5, CHRNB1, CHRNE, CHRNG,
CHST11, CHST13, CHST7, CHTF18, CIAO2A, CIAO3, CIART, CIB1, CIB4, CIBAR1, CIC, CIMAP3, CIMIP5, CIMIP6, CIP2A, CIRBP, CIRSR, CISD1, CISD2, CISD3, CISH, CIT, CITED1, CITED2, CITED4,
CIZ1, CKAP4, CKAP5, CKB, CKLF, CKLF-CMTM1, CKS2, CLASP2, CLBA1, CLCF1, CLCN3, CLCN6, CLCNKB, CLDN12, CLDN16, CLDN23, CLDN3, CLDN7, CLDND1, CLEC2D, CLGN, CLIC1, CLIC3, CLIP1, CLIP2,
CLK3, CLMN, CLMP, CLN3, CLN6, CLN8, CLNS1A, CLP1, CLPB, CLPP, CLPTM1, CLPTM1L, CLSTN3, CLTA, CLTC, CLU, CLUH, CMBL, CMC1, CMC2, CMC4, CMTM3, CMTM8, CMTR1, CMTR2,
CNEP1R1, CNIH1, CNIH3, CNIH4, CNN1, CNN2, CNNM3, CNNM4, CNOT1, CNOT10, CNOT12, CNOT2, CNOT3, CNOT4, CNOT6, CNOT8, CNOT9, CNRIP1, CNST, CNTD1, CNTNAP2, CNTRL, CNTROB, COA5, COA6,
COA7, COA8, COASY, COBLL1, COG1, COG2, COG8, COL13A1, COL16A1, COL18A1, COL19A1, COL1A1, COL20A1, COL27A1, COL4A2, COL5A1, COL5A3, COL6A1, COL6A3, COL6A5, COL7A1, COL9A1, COL9A3, COLGALT1, COLGALT2,
COMMD2, COMMD3, COMMD3-BMI1, COMMD6, COMMD7, COMMD9, COMT, COMTD1, COP1, COPA, COPB2, COPE, COPG1, COPS2, COPS4, COPS5, COPS6, COPS7B, COPS8, COPZ1, COQ10A, COQ10B, COQ2, COQ3, COQ6,
COQ8A, COQ9, CORO1A, CORO1B, CORO1C, CORO2A, CORO7, CORO7-PAM16, COTL1, COX16, COX18, COX4I1, COX5A, COX5B, COX6B2, COX7A2L, COXFA4, CP, CPA4, CPE, CPEB1, CPEB2, CPEB3, CPEB4, CPLX2,
CPN2, CPNE1, CPNE2, CPNE8, CPOX, CPSF1, CPSF2, CPSF4, CPT1C, CPT2, CPVL, CRACD, CRADD, CRAMP1, CRAT, CRBN, CREB1, CREB3L1, CREB3L4, CREB5, CREBRF, CREBZF, CREG1, CRELD1, CRELD2,
CREM, CRHR1, CRIP2, CRIP3, CRLF3, CRLS1, CRMP1, CROCC, CRTC1, CRTC2, CRY1, CRY2, CRYAB, CRYBG1, CRYBG2, CRYL1, CRYZ, CRYZL1, CS, CSAD, CSDC2, CSF1, CSK, CSMD2, CSNK1A1,
CSNK1D, CSNK1E, CSNK1G2, CSNK2A1, CSNK2A2, CSNK2B, CSPP1, CSRP2, CST3, CSTA, CSTB, CSTF1, CSTF2, CSTPP1, CTAGE1, CTBP1, CTBP2, CTC1, CTCF, CTDNEP1, CTDP1, CTDSP1, CTDSP2, CTDSPL, CTDSPL2,
CTH, CTIF, CTLA4, CTNNA1, CTNNAL1, CTNNBIP1, CTNNBL1, CTNND1, CTPS1, CTPS2, CTRB1, CTSB, CTSC, CTSH, CTU1, CTXND1, CUEDC1, CUL1, CUL2, CUL3, CUL4B, CUL7, CUL9, CUTA, CUTC,
CUX1, CWC27, CWF19L2, CXADR, CXCL12, CXCL3, CXCL8, CXorf58, CXXC1, CXXC4, CXXC5, CYB561D1, CYB5D1, CYB5D2, CYB5R1, CYB5R3, CYBA, CYBC1, CYFIP1, CYLD, CYP20A1, CYP24A1, CYP27B1, CYP2R1, CYP46A1,
CYP4F12, CYP4F22, CYREN, CYRIB, CYTH1, CZIB, DAAM2, DAB1, DAB2, DAB2IP, DACH1, DACH2, DACT3, DAGLB, DALRD3, DAND5, DAP3, DAPK1, DAPK2, DARS1, DARS2, DAXX, DAZAP1, DAZAP2, DBF4B,
DBNDD2, DBP, DBR1, DBT, DCAF11, DCAF12, DCAF15, DCAF16, DCAF7, DCAF8, DCAKD, DCDC2, DCLK2, DCLRE1B, DCLRE1C, DCP1B, DCP2, DCPH1, DCTD, DCTN1, DCTN2, DCTN5, DCTN6, DCTPP1, DCUN1D3,
DCUN1D4, DCUN1D5, DCXR, DDAH2, DDHD2, DDI2, DDIAS, DDIT4, DDR1, DDX1, DDX11, DDX19B, DDX21, DDX25, DDX31, DDX39B, DDX3X, DDX41, DDX42, DDX46, DDX49, DDX5, DDX50, DDX51, DDX54,
DDX59, DDX6, DEDD2, DEF6, DEFB121, DEGS1, DEK, DENND11, DENND1B, DENND1C, DENND2B, DENND3, DENND4A, DENND4B, DENND4C, DENND5B, DEPDC1B, DEPDC4, DEPDC5, DEPP1, DEPTOR, DERL3, DESI1, DEXI, DFFA,
DFFB, DGAT1, DGAT2, DGCR6L, DGCR8, DGKA, DGKD, DGKZ, DGLUCY, DGUOK, DHCR24, DHFR, DHFR2, DHODH, DHPS, DHRS12, DHRS3, DHRS4, DHRS9, DHTKD1, DHX15, DHX29, DHX30, DHX32, DHX33,
DHX34, DHX40, DHX57, DHX58, DHX8, DIAPH1, DICER1, DIDO1, DIMT1, DIP2A, DIP2B, DIPK1A, DIPK2A, DIRAS2, DIS3L, DISC1, DISP3, DKC1, DKFZp434P228, DKK1, DKK2, DKKL1, DLAT, DLD, DLG1,
DLG2, DLG3, DLG4, DLGAP4, DLGAP5, DLL4, DLST, DLX3, DLX6, DMAC2L, DMD, DMKN, DMPK, DMRT3, DMTF1, DMXL2, DNA2, DNAAF11, DNAAF19, DNAAF2, DNAAF3, DNAAF4, DNAAF9, DNAH10, DNAH14,
DNAH2, DNAH6, DNAI4, DNAJA1, DNAJA3, DNAJB1, DNAJB12, DNAJB2, DNAJB4, DNAJB5, DNAJB6, DNAJC10, DNAJC11, DNAJC12, DNAJC14, DNAJC16, DNAJC18, DNAJC19, DNAJC2, DNAJC21, DNAJC24, DNAJC25, DNAJC25-GNG10, DNAJC28, DNAJC4,
DNAJC5, DNAJC6, DNAJC7, DNAL1, DNASE1, DNASE1L1, DNM1, DNM2, DNMBP, DNMT1, DNMT3A, DNMT3L, DNPEP, DNPH1, DNTTIP1, DOC2A, DOCK11, DOCK4, DOCK6, DOCK7, DOCK8, DOHH, DOK1, DOK4, DOK6,
DOLK, DOLPP1, DONSON, DORIP1, DOT1L, DPAGT1, DPCD, DPF1, DPF3, DPH1, DPH2, DPH3, DPH7, DPM1, DPM3, DPP3, DPP7, DPP8, DPP9, DPY19L1, DPY30, DPYD, DPYSL5, DR1, DRAM1,
DRAP1, DRC10, DRC12, DRC4, DRC5, DRC7, DRC8, DRD3, DROSHA, DSC2, DSCC1, DSE, DST, DSTN, DTD1, DTNA, DTNB, DTNBP1, DTWD1, DTX3, DTX3L, DTX4, DUS4L, DUSP10, DUSP13B,
DUSP14, DUSP15, DUSP18, DUSP19, DUSP22, DUSP23, DUSP28, DUSP3, DUSP6, DUSP7, DUT, DVL2, DVL3, DXO, DYNC1I2, DYNC1LI1, DYNC1LI2, DYNC2H1, DYNC2I1, DYNC2I2, DYNLRB1, DYNLT1, DYNLT3, DYRK3, DYRK4,
DYSF, DZANK1, DZIP1, DZIP1L, DZIP3, E2F2, E2F3, E2F4, E2F5, E2F8, E4F1, EAPP, EBAG9, EBF1, EBF3, EBI3, EBNA1BP2, ECE1, ECE2, ECH1, ECHDC1, ECI2, ECPAS, ECSCR, ECSIT,
ECT2, EDC3, EDEM1, EDNRA, EDNRB, EEA1, EED, EEF1A1, EEF1A2, EEF1AKMT3, EEF1AKMT4, EEF1AKMT4-ECE2, EEF1D, EEF1E1, EEF2, EEF2K, EEF2KMT, EEIG1, EEIG2, EFCAB10, EFCAB11, EFCAB14, EFCAB5, EFCAB7, EFCAB9,
EFHC1, EFHD1, EFHD2, EFNA2, EFNA3, EFNA4, EFNA5, EFNB3, EFTUD2, EGF, EGLN2, EGR3, EHBP1, EHBP1L1, EHD1, EHD3, EHD4, EHMT1, EHMT2, EI24, EID1, EIF1, EIF1AD, EIF1B, EIF2AK1,
EIF2AK3, EIF2AK4, EIF2B1, EIF2B2, EIF2B3, EIF2B5, EIF2D, EIF2S3, EIF3B, EIF3D, EIF3E, EIF3F, EIF3H, EIF3J, EIF3M, EIF4A1, EIF4A3, EIF4B, EIF4EBP1, EIF4ENIF1, EIF4G1, EIF4G3, EIF4H, EIF5, EIF5B,
ELAC1, ELAPOR1, ELAVL1, ELAVL2, ELAVL3, ELF1, ELF3, ELF4, ELK1, ELK4, ELL, ELL2, ELL3, ELMO2, ELMO3, ELMOD2, ELMOD3, ELOB, ELOF1, ELOVL1, ELOVL5, ELOVL6, ELOVL7, ELP1, ELP3,
ELP5, ELSPBP1, EMC1, EMC3, EMC4, EMC8, EME1, EMILIN2, EML2, EML6, EMP3, EMSY, EMX1, EMX2, EN1, ENC1, ENDOU, ENDOV, ENG, ENGASE, ENKD1, ENKUR, ENO1, ENO3, ENOX2,
ENPP2, ENPP3, ENPP4, ENTPD1, ENTPD2, ENTPD5, ENTPD6, ENTPD7, ENTREP3, EOLA1, EOLA2, EOMES, EP300, EP400P1, EPAS1, EPB41, EPB41L2, EPB41L3, EPB41L5, EPC1, EPC2, EPG5, EPHA2, EPHA3, EPHA7,
EPHB2, EPHB4, EPHX1, EPN3, EPOR, EPRS1, EPS8, EPS8L1, ERAL1, ERAP1, ERBB2, ERBB3, ERBB4, ERC1, ERC2, ERCC1, ERCC3, ERCC5, ERCC6L2, ERF, ERGIC1, ERGIC2, ERI2, ERI3, ERICH5,
ERLEC1, ERLIN2, ERMAP, ERN2, ERO1B, ERVK3-1, ESAM, ESD, ESM1, ESPN, ESR2, ESRP2, ESRRA, ESRRB, ESYT1, ESYT2, ETAA1, ETNK2, ETS2, ETV2, ETV3, ETV4, ETV5, ETV6, EVA1A,
EVC, EVI2A, EVI5, EVI5L, EVL, EWSR1, EXD1, EXD2, EXO1, EXOC1, EXOC2, EXOC3L1, EXOC3L2, EXOC3L4, EXOC4, EXOC5, EXOC7, EXOSC3, EXOSC6, EXOSC7, EXOSC8, EXPH5, EXTL1, EXTL2, EYA1,
EYA3, EYA4, EZH2, EZR, F11R, F12, F8, FAABTP, FAAP100, FAAP20, FAAP24, FABP3, FABP6, FADS1, FADS2, FAHD1, FAIM, FAIM2, FAM107B, FAM110A, FAM110C, FAM120C, FAM131C, FAM133B, FAM13A,
FAM13C, FAM149A, FAM156A, FAM167A, FAM168A, FAM168B, FAM169A, FAM170B, FAM174B, FAM174C, FAM178B, FAM181B, FAM182B, FAM185A, FAM186A, FAM186B, FAM187A, FAM193A, FAM193B, FAM20B, FAM217B, FAM219B, FAM220A, FAM222A, FAM227A,
FAM227B, FAM228B, FAM229B, FAM234B, FAM3A, FAM3C, FAM43A, FAM43B, FAM47E, FAM53B, FAM53C, FAM76B, FAM78B, FAM86C1P, FAM89A, FAM89B, FAM90A1, FAN1, FANCA, FANCB, FANCC, FANCD2, FANCE, FANCG, FANCI,
FANCL, FANK1, FAR2, FARP1, FARS2, FASN, FASTK, FASTKD1, FASTKD5, FAT3, FAU, FAXDC2, FBLN1, FBLN5, FBN2, FBRS, FBXL12, FBXL14, FBXL19, FBXL20, FBXL3, FBXO11, FBXO15, FBXO17, FBXO2,
FBXO21, FBXO24, FBXO3, FBXO30, FBXO31, FBXO33, FBXO34, FBXO38, FBXO41, FBXO42, FBXO7, FBXW5, FBXW7, FCHO1, FCHO2, FCHSD2, FCMR, FCRLA, FCSK, FDFT1, FDX2, FDXR, FEM1A, FEN1, FER,
FER1L5, FEZ1, FEZF1, FFAR2, FGD4, FGD5, FGF1, FGF11, FGF13, FGF18, FGF19, FGF2, FGF5, FGF9, FGFR1, FGFR1OP2, FGFR4, FGGY, FGL2, FH, FHAD1, FHIP1A, FHIP1B, FHIP2B, FHIT,
FHOD1, FIBCD1, FIBP, FIG4, FIRRM, FIS1, FIZ1, FKBP10, FKBP14, FKBP1A, FKBP3, FKBP4, FKBP8, FKBP9, FKRP, FKSG63, FLAD1, FLCN, FLII, FLOT1, FLOT2, FLRT3, FLT1, FLT3, FLT3LG,
FLT4, FLYWCH1, FLYWCH2, FMC1, FMN1, FMNL2, FMNL3, FMO1, FMR1, FN1, FNBP4, FNDC1, FNDC3A, FNDC3B, FNDC5, FNIP2, FNTA, FNTB, FOS, FOSB, FOSL1, FOSL2, FOXA1, FOXA3, FOXD1,
FOXD3, FOXF1, FOXJ1, FOXJ3, FOXL1, FOXL2, FOXL2NB, FOXN3, FOXN4, FOXP1, FOXP2, FOXP4, FOXRED2, FPGS, FRAT1, FRAT2, FREM1, FRMD4B, FRMD5, FRMD6, FRRS1, FRS3, FSAF1, FSD1, FSIP1,
FSIP2, FSTL5, FTCDNL1, FTL, FTO, FTSJ3, FUBP1, FUBP3, FUNDC2, FURIN, FUS, FUT1, FUT4, FUT8, FUT9, FUZ, FXN, FXR1, FXYD1, FXYD2, FXYD4, FXYD5, FXYD7, FYN, FYRD1,
FYTTD1, FZD1, FZD2, FZD4, FZD7, FZD9, FZR1, G0S2, G2E3, G3BP1, G6PC3, G6PD, GAB1, GABARAPL1, GABARAPL2, GABPB2, GAD1, GADD45A, GADD45B, GADD45GIP1, GALK2, GALM, GALNT10, GALNT11, GALNT12,
GALNT13, GALNT14, GALNT3, GALNT6, GALNT7, GALNT8, GALNTL5, GALT, GAN, GANC, GAP43, GAPDH, GARNL3, GARRE1, GARS1, GAS2, GAS2L1, GAS6, GAS7, GATA4, GATA6, GATAD1, GATAD2A, GATAD2B, GATC,
GATM, GBA1, GBA2, GCA, GCAT, GCC1, GCDH, GCH1, GCHFR, GCLC, GCNT2, GDAP2, GDE1, GDF5, GDF6, GDF9, GDI2, GDPD3, GDPGP1, GEMIN2, GEMIN4, GEMIN7, GEMIN8, GET3, GET4,
GFAP, GFI1, GFI1B, GFM1, GFM2, GFPT2, GFRA1, GFUS, GFY, GGA1, GGA3, GGCT, GGH, GGN, GGPS1, GGT1, GHR, GHRHR, GID4, GIN1, GINS1, GINS3, GIPC1, GIPC2, GIPR,
GIT2, GJA1, GJB3, GJD2, GK, GKAP1, GLA, GLB1, GLB1L, GLCCI1, GLDC, GLE1, GLG1, GLI1, GLI3, GLIPR1L1, GLMN, GLMP, GLRX3, GLRX5, GLT8D2, GLYATL1, GLYR1, GM2A, GMCL1,
GMDS, GMEB2, GMFB, GMNN, GMPR, GMPR2, GNA11, GNA12, GNA13, GNAI2, GNAI3, GNAL, GNAO1, GNAS, GNB1L, GNB2, GNG11, GNG3, GNG4, GNG5, GNG8, GNGT1, GNL1, GNL2, GNPAT,
GNPDA1, GNPTAB, GNS, GOLGA1, GOLGA2, GOLGA3, GOLIM4, GOLM2, GOLPH3, GOLT1A, GON4L, GOPC, GORASP1, GORASP2, GOSR1, GPAM, GPANK1, GPAT4, GPATCH2, GPATCH2L, GPATCH4, GPBP1L1, GPC1, GPC2, GPC6,
GPD2, GPHN, GPKOW, GPM6A, GPNMB, GPR107, GPR108, GPR12, GPR137, GPR149, GPR155, GPR160, GPR161, GPR173, GPR176, GPR19, GPR20, GPR21, GPR4, GPR62, GPR63, GPR65, GPRASP1, GPRC5A, GPRC5B,
GPRC5C, GPS2, GPT2, GPX8, GRAMD1B, GRAMD2B, GRAMD4, GRAP2, GRB10, GRB14, GREP1, GRHL1, GRHL3, GRHPR, GRIA3, GRIK3, GRIK5, GRIN2B, GRIN2D, GRIN3B, GRIP1, GRIPAP1, GRK4, GRK6, GRM8,
GRPEL2, GRSF1, GRWD1, GSC, GSE1, GSK3B, GSN, GSPT1, GSPT2, GSTA4, GSTCD, GSTM2, GSTO1, GSTO2, GTF2A1, GTF2B, GTF2F1, GTF2H3, GTF2IRD2, GTF3C2, GTF3C3, GTF3C4, GTF3C5, GTPBP3, GTPBP4,
GTSE1, GTSF1L, GUK1, GULP1, GUSB, GVQW3, GYG1, GYPC, GYS1, H1-2, H1-3, H2AC11, H2AC21, H2AZ1, H2BC13, H2BC18, H2BC4, H2BC5, H3-3A, H3C1, H4C1, HACD2, HACD3, HACL2, HAGH,
HAGHL, HAND1, HAP1, HAPLN1, HAPSTR1, HARBI1, HAS2, HASPIN, HAUS1, HAUS4, HAUS8, HAVCR2, HAX1, HBA1, HBB, HBEGF, HBP1, HBS1L, HCAR1, HCFC1R1, HCFC2, HCRTR1, HDAC1, HDAC10, HDAC2,
HDAC3, HDAC4, HDAC5, HDAC6, HDAC7, HDAC8, HDDC2, HDDC3, HDGF, HDGFL2, HDGFL3, HDHD2, HDLBP, HEATR1, HEBP2, HECA, HECTD2, HECTD3, HECTD4, HECW1, HECW2, HELLS, HEMK2, HERC3, HERC4,
HERPUD2, HES4, HES6, HESX1, HEXB, HEXIM1, HEXIM2, HEY1, HEY2, HGFAC, HGH1, HGSNAT, HHAT, HIBCH, HIC1, HID1, HIF1A, HIF1AN, HIGD1B, HIGD2B, HILPDA, HINT2, HINT3, HIPK1, HIPK3,
HIRA, HIVEP1, HIVEP3, HK1, HLA-A, HLA-DMA, HLA-DMB, HLA-DQA1, HLCS, HM13, HMBS, HMG20A, HMGA1, HMGCL, HMGCLL1, HMGCR, HMGN1, HMGN2, HMGN5, HMGXB3, HMOX2, HMX1, HMX3, HNF1B, HNMT,
HNRNPA2B1, HNRNPAB, HNRNPD, HNRNPDL, HNRNPH1, HNRNPH2, HNRNPH3, HNRNPL, HNRNPLL, HNRNPR, HNRNPU, HNRNPUL1, HNRNPUL2, HNRNPUL2-BSCL2, HOATZ, HOGA1, HOMER2, HOOK2, HOOK3, HOXA10, HOXA3, HOXA5, HOXA7, HOXA9, HOXB13,
HOXB2, HOXB3, HOXB4, HOXB5, HOXB6, HOXB8, HOXB9, HOXC4, HOXC5, HOXC6, HOXC9, HOXD11, HOXD3, HP1BP3, HPCA, HPN, HPRT1, HRAS, HRC, HRCT1, HRH1, HRH2, HRK, HS1BP3, HSCB,
HSD11B1L, HSD17B11, HSD17B14, HSD17B4, HSDL2, HSP90AA1, HSP90AB1, HSP90B1, HSPA1A, HSPA1B, HSPA4, HSPA4L, HSPA8, HSPA9, HSPB2, HSPB6, HSPBAP1, HSPBP1, HSPD1, HSPE1, HSPE1-MOB4, HSPG2, HTATIP2, HTD2, HTR1B,
HTR3A, HTR3B, HTRA2, HUNK, HUS1, HUWE1, HVCN1, HYAL2, HYDIN, HYOU1, IBA57, IBTK, ICAM5, ICE2, ICMT, ID1, ID2, ID4, IDH1, IDI1, IDNK, IER2, IER3, IFFO1, IFI30,
IFI6, IFIH1, IFITM2, IFITM3, IFNAR1, IFRD1, IFT122, IFT172, IFT25, IFT27, IFT38, IFT46, IFT52, IFT70B, IFT80, IFTAP, IGF1R, IGF2, IGF2BP2, IGFALS, IGFL4, IGFLR1, IGFN1, IGHV1-3, IGLJ1,
IGLV10-54, IGLV5-45, IGSF1, IGSF21, IGSF8, IGSF9, IK, IKBIP, IKBKB, IKBKG, IL10RB, IL11RA, IL15RA, IL17RA, IL17RB, IL17REL, IL20RA, IL23A, IL2RB, IL34, IL40, IL5, IL6R, IL6ST, IL7,
ILDR2, ILF3, ILK, ILRUN, IMP3, IMPDH1, IMPDH2, INAVA, INCA1, INF2, ING1, ING2, INHA, INHBE, INIP, INKA2, INO80, INO80B, INO80B-WBP1, INO80C, INPP4B, INPP5D, INPP5J, INSM1, INSRR,
INSYN1, INTS12, INTS13, INTS14, INTS2, INTS3, INTS4, INTS6, INVS, IP6K2, IPMK, IPO11, IPO13, IQANK1, IQCE, IQCH, IQCN, IQGAP2, IQGAP3, IQSEC1, IQUB, IRAK2, IREB2, IRF2BP1, IRF2BP2,
IRF2BPL, IRF3, IRF4, IRF5, IRF6, IRF7, IRF8, IRF9, IRX5, ISG15, ISG20, ISG20L2, ISLR2, ISM1, ISOC1, IST1, ISYNA1, ITCH, ITFG2, ITGA1, ITGA2, ITGA2B, ITGA3, ITGA7, ITGA9,
ITGAE, ITGAM, ITGB1, ITGB3BP, ITGB5, ITGB8, ITLN2, ITM2A, ITPA, ITPKA, ITPKB, ITPR2, ITPRID2, ITPRIPL2, ITSN1, ITSN2, IVNS1ABP, IWS1, JADE1, JADE2, JAG2, JAKMIP1, JAKMIP2, JARID2, JAZF1,
JCAD, JDP2, JKAMP, JMJD1C, JMJD4, JMJD6, JOSD1, JOSD2, JPT1, JPT2, JRKL, JUN, JUP, KAAG1, KANK1, KANSL1, KANSL2, KANSL3, KARS1, KAT14, KAT2B, KAT5, KAT6A, KAT6B, KATNAL1,
KAZALD1, KAZN, KBTBD2, KBTBD3, KBTBD4, KBTBD7, KBTBD8, KCNA4, KCNA6, KCNAB1, KCNAB2, KCNB1, KCNC3, KCNC4, KCNH3, KCNH5, KCNH8, KCNIP2, KCNJ10, KCNJ11, KCNJ2, KCNJ4, KCNJ5, KCNK1, KCNK10,
KCNK13, KCNK2, KCNK6, KCNN1, KCNN2, KCNN3, KCNT2, KCTD1, KCTD10, KCTD12, KCTD13, KCTD15, KCTD16, KCTD17, KCTD19, KCTD2, KCTD20, KCTD5, KCTD7, KCTD9, KDELR1, KDELR2, KDM1A, KDM1B, KDM2B,
KDM3A, KDM4A, KDM4C, KDM6A, KDM6B, KDM8, KDSR, KEAP1, KEL, KHDC1, KHDC4, KHDRBS3, KIAA0040, KIAA0319, KIAA0408, KIAA0513, KIAA0586, KIAA0753, KIAA0930, KIAA1191, KIAA1328, KIAA1586, KIAA1958, KIAA2012, KIAA2013,
KICS2, KIF12, KIF13A, KIF16B, KIF1A, KIF1B, KIF1C, KIF20A, KIF21B, KIF22, KIF23, KIF25, KIF2A, KIF2C, KIF3B, KIF3C, KIF9, KIFAP3, KIFC2, KIFC3, KITLG, KLC1, KLF13, KLF5, KLF6,
KLF7, KLHDC8A, KLHDC8B, KLHDC9, KLHL10, KLHL14, KLHL2, KLHL22, KLHL24, KLHL25, KLHL26, KLHL28, KLHL32, KLHL33, KLHL5, KLHL7, KLK10, KLK8, KMT2A, KMT2B, KMT2C, KMT2E, KMT5A, KMT5B, KMT5C,
KNSTRN, KNTC1, KPNA3, KPNA4, KPNA6, KRABD2, KRABD3, KRABD5, KRAS, KREMEN2, KRT10, KRT10-AS1, KRT18, KRT19, KRT7, KRT75, KRT8, KRTAP5-4, KRTCAP3, KSR1, KTN1, KYAT1, KYAT3, L2HGDH, L3HYPDH,
L3MBTL3, L3MBTL4, LACTB, LAMA3, LAMA5, LAMB1, LAMB2, LAMC2, LAMP1, LAMTOR3, LANCL2, LARP1, LARP1B, LARP4, LARP6, LARP7, LASP1, LAYN, LBH, LBHD1, LBR, LCE1E, LCK, LCLAT1, LCORL,
LCP1, LDB1, LDB3, LDLR, LDLRAD3, LDLRAP1, LEAP2, LEF1, LEFTY2, LEMD2, LEMD3, LENG8, LEPR, LEPROT, LETM1, LETM2, LGALS1, LGALS8, LGALSL, LGI1, LGI4, LGMN, LGR5, LGR6, LHFPL5,
LHPP, LHX1, LHX9, LIAS, LIG1, LIG3, LIMCH1, LIMD1, LIMD2, LIMK1, LIMK2, LIMS1, LIMS2, LIN28B, LIN54, LIN7A, LIN7B, LIN9, LINC02961, LINGO1, LINS1, LIPE, LITAF, LLGL1, LLGL2,
LLPH, LMAN1, LMAN1L, LMBR1, LMBRD1, LMBRD2, LMF1, LMF2, LMNA, LMNB1, LMNB2, LMNTD2, LMO1, LMO4, LMTK1, LNPEP, LNX2, LOC400499, LONRF1, LONRF3, LOXL3, LPAR2, LPAR3, LPAR5, LPCAT1,
LPCAT4, LPIN2, LPIN3, LPP, LPXN, LRCH2, LRCH3, LRCH4, LRFN2, LRIG2, LRIG3, LRP1, LRP10, LRP12, LRP3, LRP6, LRPPRC, LRR1, LRRC10B, LRRC20, LRRC23, LRRC27, LRRC28, LRRC3, LRRC37A,
LRRC37A3, LRRC41, LRRC42, LRRC45, LRRC47, LRRC49, LRRC4B, LRRC52, LRRC59, LRRC61, LRRC63, LRRC71, LRRC75A, LRRC75B, LRRC8A, LRRC8C, LRRC8D, LRRC8E, LRRC9, LRRFIP2, LRRK2, LRRTM4, LRWD1, LSG1, LSM11,
LSM12, LSM14B, LSM2, LSM5, LSM7, LSMEM2, LSR, LTA4H, LTB4R, LTBP1, LTBP2, LTBP3, LTBP4, LTC4S, LTK, LTN1, LTO1, LTV1, LUC7L, LURAP1L, LUZP1, LYL1, LYN, LYPD3, LYPD6,
LYPLA2, LYPLAL1, LYRM1, LYRM4, LYRM9, LYSET, LYSMD2, LZTR1, LZTS2, LZTS3, MACF1, MACO1, MAD2L2, MADD, MAEA, MAEL, MAF, MAFF, MAFG, MAGEB2, MAGEC2, MAGED2, MAGEE1, MAGEF1, MAGI1,
MAGI2, MAGI3, MAGIX, MAGOH, MAGOHB, MAGT1, MAIP1, MAK16, MALSU1, MALT1, MAML3, MAN1A1, MAN1C1, MAN2A2, MAN2B1, MAN2B2, MAN2C1, MANBAL, MANEAL, MANF, MAOA, MAP1A, MAP1LC3B, MAP1S, MAP2K1,
MAP2K2, MAP2K3, MAP3K10, MAP3K11, MAP3K12, MAP3K13, MAP3K15, MAP3K2, MAP3K21, MAP3K3, MAP3K4, MAP3K5, MAP3K6, MAP3K7, MAP3K7CL, MAP3K8, MAP3K9, MAP4, MAP4K1, MAP4K2, MAP4K3, MAP4K4, MAP6D1, MAP7D1, MAPK1,
MAPK10, MAPK11, MAPK12, MAPK6, MAPK7, MAPK8IP1, MAPK8IP3, MAPKAPK2, MAPKAPK3, MAPKAPK5, MAPKBP1, MAPRE3, MAPT, MARCHF1, MARCHF10, MARCHF6, MARCKS, MARCKSL1, MARF1, MARK2, MARK3, MARK4, MARS1, MARVELD1, MASP2,
MAST1, MAST4, MAT1A, MAT2A, MATK, MATN1, MATR3, MAVS, MAX, MAZ, MBD1, MBD2, MBD4, MBD6, MBLAC2, MBNL1, MBOAT1, MBOAT7, MBTD1, MBTPS1, MCC, MCCC1, MCCD1, MCEE, MCFD2,
MCM10, MCM3AP, MCM4, MCM7, MCOLN1, MCOLN3, MCPH1, MCRIP1, MCTP2, MCTS1, MCU, MCUB, MDC1, MDFIC, MDH1, MDH1B, MDK, MDM2, MDM4, ME1, MEAF6, MEAK7, MECOM, MECP2, MECR,
MED10, MED11, MED12, MED12L, MED13, MED14, MED15, MED19, MED23, MED24, MED25, MED26, MED29, MED6, MED7, MEF2A, MEF2B, MEF2C, MEF2D, MEGF10, MEGF11, MEGF8, MEI1, MEIG1, MEIS1,
MEIS2, MEIS3, MEN1, MEOX1, MEPCE, MERTK, MESD, MET, METAP1, METAP1D, METRN, METRNL, METTL15, METTL18, METTL21A, METTL22, METTL23, METTL25B, METTL2B, METTL4, METTL9, MEX3A, MEX3B, MFAP4, MFGE8,
MFN2, MFNG, MFSD1, MFSD11, MFSD12, MFSD2A, MGAT1, MGAT4B, MGAT5, MGAT5B, MGLL, MGME1, MGRN1, MGST1, MGST3, MIA2, MIA3, MIB1, MICAL2, MICAL3, MICALL1, MICB, MICOS10, MICOS10-NBL1, MICU3,
MID2, MIDEAS, MIDN, MIEF1, MIEF2, MIGA1, MIGA2, MINDY1, MINDY4, MINK1, MINPP1, MIP, MISFA, MISO1, MITD1, MITF, MIX23, MKI67, MKKS, MKLN1, MKNK1, MKRN1, MKRN2, MKRN2OS, MLEC,
MLH1, MLLT10, MLLT6, MLST8, MLX, MLXIP, MMACHC, MMADHC, MME, MMEL1, MMP13, MMP15, MMP16, MMP25, MMRN2, MMUT, MN1, MNAT1, MNS1, MNT, MNX1, MOB1A, MOB1B, MOB4, MOCS2,
MOCS3, MOK, MON1B, MORC3, MORF4L1, MORN1, MORN2, MORN4, MORN5, MOSPD1, MOSPD3, MOV10, MOV10L1, MPC2, MPDZ, MPG, MPHOSPH6, MPLKIP, MPND, MPP2, MPP3, MPP7, MPPED2, MPRIP, MPST,
MPV17, MRAS, MRC2, MRE11, MRFAP1, MRM1, MRNIP, MRO, MROH8, MRPL1, MRPL11, MRPL12, MRPL19, MRPL24, MRPL27, MRPL28, MRPL30, MRPL34, MRPL39, MRPL4, MRPL40, MRPL41, MRPL42, MRPL44, MRPL45,
MRPL46, MRPL47, MRPL49, MRPL51, MRPL53, MRPL54, MRPL55, MRPL57, MRPL9, MRPS10, MRPS11, MRPS17, MRPS18B, MRPS23, MRPS24, MRPS26, MRPS27, MRPS31, MRPS33, MRTFA, MRTO4, MSANTD2, MSANTD3, MSH3, MSH5,
MSI1, MSI2, MSL1, MSL2, MSL3, MSLN, MSLNL, MSRB2, MST1, MSX1, MT1X, MTA2, MTA3, MTAP, MTARC1, MTBP, MTCH1, MTCH2, MTCL1, MTCL2, MTCP1, MTDH, MTERF3, MTERF4, MTF2

Transcription factor: PRDM10 (PR/SET domain 10)
